# negative regulation of cell-cell adhesion

Organism: Schizosaccharomyces pombe
Source: Gene Ontology annotations
Aspect: biological process
Evidence codes: IMP mutant phenotype

Any process that stops, prevents or reduces the rate or extent of cell adhesion to another cell.

Genes annotated directly (2):
- srb8 (mediator complex subunit Med12): involved in, IMP PMID:18310102
- med13 (mediator complex subunit Med13): involved in, IMP PMID:18310102

Further genes annotated to more specific terms (2):
gsf1, scr1

Identifier: GO:0022408
Synonyms: down regulation of cell-cell adhesion; down-regulation of cell-cell adhesion; downregulation of cell-cell adhesion
Parent terms: is a negative regulation of cell adhesion; is a regulation of cell-cell adhesion
Regulates: negatively regulates cell-cell adhesion
Child terms with annotated genes: negative regulation of flocculation (2)
